Organism: Homo sapiens
Source: DisGeNET, curated associations
Class: Disease or Syndrome

Associated genes (5):
- COL4A3 (collagen type IV alpha 3 chain): score 0.80; CTD, GENOMICS_ENGLAND; 2 papers
- COL4A4 (collagen type IV alpha 4 chain): score 0.60; GENOMICS_ENGLAND; 1 papers
- COL4A5 (collagen type IV alpha 5 chain): score 0.31; GENOMICS_ENGLAND; 1 papers
- MYH9 (myosin heavy chain 9): score 0.30; CTD; 1 papers
- NPHS2 (NPHS2 stomatin family member, podocin): score 0.30; GENOMICS_ENGLAND; 1 papers

Disease: Alport Syndrome, Autosomal Recessive
UMLS: C1567744
